Phenotype: absent subplate
Species: Mus musculus
Database: Mouse Genome Informatics, Mammalian Phenotype annotations of single-gene genotypes
Description: absence of the transient outer neural tube region that contains the first generated post-mitotic neurons that receive synaptic input from thalamic axons and in turn project axons to the developing cortical plate
Identifier: MP:0008443
Parent terms: is a abnormal subplate morphology

Genes whose perturbation gives this phenotype (4):
- Wdfy3 (WD repeat and FYVE domain containing 3): Wdfy3<disc>/Wdfy3<disc> PMID:25198012
- Top2b (topoisomerase (DNA) II beta): Top2b<tm2.1Jcw>/Top2b<tm2.1Jcw> PMID:12773624
- Tmem94 (transmembrane protein 94): Tmem94<em1Mcvm>/Tmem94<em1Mcvm> PMID:30526868
- Map1b (microtubule-associated protein 1B): Map1b<Gt(IRESBetageo)2Pgr>/Map1b<Gt(IRESBetageo)2Pgr> PMID:11085878
